Organism: Xenopus tropicalis
Source: Gene Ontology annotations
Aspect: biological process
Evidence codes: IBA biological aspect of ancestor

Genes annotated directly (3):
- tfam: involved in, IBA
- tfb1m: involved in, IBA
- tfb2m: involved in, IBA

GO term: transcription initiation at mitochondrial promoter
A transcription initiation process that takes place at a promoter on the mitochondrial chromosome.
Identifier: GO:0006391
Synonyms: transcription initiation from mitochondrial promoter
Parent terms: is a mitochondrial RNA metabolic process; is a DNA-templated transcription initiation; part of mitochondrial transcription
